Organism: Homo sapiens
Source: Harmonizome dataset TISSUES Text-mining Tissue Protein Expression Evidence Scores
Set type: tissue
Association: protein-tissue associations from automated text-mining of biomedical literature
Measurement: association by text-mining

Genes (2392):
ASRGL1, ETV6, CD7, CHL1, DNTT, CD19, IL2, BCR, ABL1, CD33, HPRT1, TCF3, GRHL1, TAL1, PBX1, ADA, CD4, TP53, CD34, TPMT, CD5, PNP, DCK, TLX3, FANCA,
FANCC, RUNX1, PAX5, NOTCH1, CD22, TMEM132D, IKZF1, CDKN2A, KMT2A, TLX1, EVPL, CD79A, NCAM1, HLA-A, ATM, PREB, NT5E, AFF1, MPO, ACP3, IL2RA, LMO2, PAX2, DHFR, P2RY8,
NUP214, ADK, CYP2C9, CD38, FBXW7, ICAM1, CYP2D6, LMO1, TRAC, CES1, CYP2D7, FUT4, TAFAZZIN, CD99, CYP2A6, HRAS, ALDH5A1, CR1, FXN, MTHFR, HLA-B, H2AX, ZMYM2, TYMS, LCK,
NR3C1, PPIG, CYP2C19, TK1, CYP1A2, SNRPN, TARP, GALT, PTPRC, LYL1, THY1, MLLT1, CD58, BCL6, CASP3, FLT3, FPGS, FGFR1, HLA-C, FANCD2, BCL2, B3GAT1, PCDHGA12, MTAP, ASNS,
BAALC, AHCY, CRLF2, ABCB1, MYC, CLN3, NBN, B2M, CSF2, ITGAL, PSMB5, CYP2E1, PRF1, PDLIM7, PRPS1, IMPDH1, TFRC, ANXA5, ANKRD55, IGHV4-61, ECT2L, IL12RB1, FANCG, SLC35B2, IFNA1,
PUDP, CD24, WT1, BORCS5, LOH12CR2, CD44, CCND1, TMEM175, CTPS2, C1QBP, ITGA4, GADD45A, RCSD1, ADSS2, SPTLC1, GLA, CD9, TNF, CCND3, RBPJ, ALB, CEP85L, C9orf78, PRPS2, OR51F1,
HLF, ITPA, NPM1, SLC6A7, CD40, CYP3A4, CASP8, OAT, APRT, FANCF, TEX28P2, TEX28, LIG1, GALE, MSS51, FASLG, AGO2, C12orf42, BAX, PBX3, IL6, PPT1, PTEN, AKT1, SETX,
USB1, MTOR, CDK6, IL7, POMP, VCAM1, PMAIP1, AFF4, GAMT, GMPPA, LYN, CD8B, RFXANK, ARID5B, FBXO33, PPAT, JAK2, SLC7A7, CYP2B6, D2HGDH, IL4, KRAS, DDX51, IGLJ6, CCDC92,
NRAS, PARP1, CDKN1A, HOXA9, INSR, SIGLEC10, ICAM3, CES2, DNAJC9, HLA-DMA, SLC38A10, ALK, KLRA1P, DDX60L, CASP9, TF, IGF1, SRC, GBA1, CCDC28A, YJU2, SERPINC1, CDK4, HOXD9, CD40LG,
TBL1XR1, LRP11, MAPRE2, TIA1, CCND2, PRKDC, CYP1A1, IRS4, CDKN2B, ATF7IP, MLLT3, PPOX, RANBP17, TAL2, HLA-DRB1, MS4A1, MCFD2, MDM2, RAG1, AKAP8L, B4GALT3, B4GALT2, GZMB, HLA-DPB1, GSTM1,
BTK, CCNC, TRMT10A, DHDH, PHF6, COQ8B, BCL2L1, MKI67, FAS, TNIP2, DGUOK, INS, TCN2, IL7R, ASB10, UROS, CHAF1B, RAG2, CDKN1B, ASS1, CYP2C8, EBF1, TRGV1, RNASE1, DOT1L,
CD69, SLC6A4, HLA-DMB, MME, FGFR1OP2, TMEM183A, LYZ, GOLGA6B, GOLGA6A, FMR1, FN1, LRFN5, BCL10, MNX1, CSF3, NUP37, VIL1, LIMD1, COLGALT1, MTHFD1, MYB, TYMP, ALPG, ALPL, ALPP,
MLLT10, RUNX1T1, CENPV, GSTP1, NRG1, WRN, MSH6, PIGB, TECPR2, MLH1, NOP14, GSTT4, GSTT1, PRPF31, TARBP1, DIS3L, MYL4, LIG4, DECR1, CD80, IL15, CD52, RB1, RAP1GDS1, ZFX,
ITGA5, MSH2, SYK, SH2D1A, FAM50A, CXCL12, MLLT11, NTHL1, CDA, IGLJ2, MRPL38, SMPD1, LYRM4, VAV1, AFF2, TRGV8, CHM, PCCB, NCOA5, DEPDC5, TOP3A, GSTA3, HCK, BCL2L11, KLHDC8B,
GSTA4, GSTA2, PBX2, ZFYVE26, CD79B, CAT, GART, GSTA1, FAM193A, DCAF17, TOP1, TMEM185A, CBFA2T2, MN1, RTKN2, PGAP1, WBP11, L2HGDH, NUP98, MECP2, PAICS, IRF4, JUN, PHAX, H3-3B,
H3-3A, NSMCE3, AKAP13, EP300, COL4A5, MBP, IL1B, PDGFRA, SOX11, CNTNAP3, HTATSF1, MTRR, TIMM23B, HLA-E, GRN, FYN, ZNF143, TFPT, GP1BB, GLIS2, GALK1, PFKFB2, MARCHF3, MVK, DNMT3B,
BIRC5, CFAP410, HTT, MAML1, ZFP36L2, CDK8, FECH, SLC19A1, FIP1L1, CD2, ELL, H3-7, EIF2B1, GUSB, TCL1A, LPO, IL3, FKBP5, ITGAM, IPO4, FER, SOD2, ST6GAL1, TAC1, ZFAT,
CTPS1, AP1AR, BCL2L10, RNGTT, OR10A4, IMPDH2, CXCR4, ACO2, MSH3, USHBP1, JAK1, DEFB105B, DERL3, AGFG1, ACTG1, IGLV2-23, M6PR, CALM3, B4GALT1, CALM2, CALM1, MAD2L1P1, LIG3, TNFSF10, MICA,
DDB2, CDK2, IL1A, GMPPB, KLRC3, PIDD1, RNF144B, XIAP, ALDH7A1, CR2, CEACAM3, APAF1, CD8A, EPHX1, ACTB, CREBBP, CDK1, TGFB1, POLD2, KDM6A, UNG, CBL, PSEN1, SELE, MEIS1,
VIP, FIZ1, TNFSF13B, EMP2, BCL2L14, CD3D, RPGR, DPP8, NKAIN2, LTF, CD37, ASAH1, PTPN11, SEPTIN9, KIF20A, FUT7, KLRD1, GGH, FANCB, MERTK, ZNF384, ASMTL, OPRK1, IL5, UHMK1,
PIGT, GNGT1, CD68, ATL2, NOTCH2NLA, FARS2, ERVW-1, EWSR1, FAM161A, CCNB1, G6PD, MAD2L1, TALDO1, TNFRSF8, LYPLA2, PSMB2, CD6, LGALS1, EDC4, ICAM2, HRK, GBGT1, FANCL, HAPLN3, UBE2J1,
PRPF6, TOM1, CDKN1C, PPP2R5E, NDUFAB1, GYPE, CEP43, CD86, MRM2, SLC52A3, ABL2, HDLBP, SMN2, GPR22, PTER, ZMYM3, TMLHE, CASP8AP2, LEF1, CTSC, PMS2, MLH3, DCTD, CD48, PTPMT1,
ITGB2, AKT1S1, MPHOSPH9, LONP1, GPX1, H2AC20, H2AC18, H2AC19, SERP2, CEBPE, HLCS, CTRL, CDKN2D, MIF, SELL, ENO2, PLG, ADARB2, LTA, CD1A, NME7, CTCF, UBE3A, ADD3, NGFR,
BIRC3, TBL1Y, CRKL, POLH, TPI1, NEIL1, SETD1B, CD300A, BLNK, PRPS1L1, HMBS, IL2RB, USP20, EXOC6B, SLC7A6, JAK3, CLN6, GPX4, SETD2, BTNL9, PGRMC1, RAP2C, USP32, BRD2, BRCA2,
HSPA4, PAPSS1, GLUD1, PTPN5, STIL, COQ6, PRKAB2, IGFBP2, FHIT, CCR5, GCSAM, IFNA2, SMN1, CHRNB3, GFM1, DDX19B, SCN10A, IGFBP3, EML1, GPX5, SERPINB9, F8, UBASH3B, LUC7L3, PARD3B,
NSUN5, NT5C2, CACNA1F, XPC, IFNGR1, PGM3, C9orf72, PICALM, AKAP17A, DNMT3A, ABHD14A, GSR, CD276, NOTCH2, MDS2, ATP5F1C, DLX5, BICD2, PCNA, PEG10, MYO18A, ITGAE, BLM, HDAC3, RET,
CXCL9, SYCP1, TBCB, PUS1, ZNF79, DTX1, TPK1, UBR1, RAD51, IGF2, FOS, ZFP36L1, PROS1, IL6R, TNFRSF1A, AGA, MYH11, SEC31A, F13A1, ARHGAP44, FKBP4, TRIM3, RELA, PDGFRB, LILRA4,
UBL5, ERCC5, TACR1, CARD17P, COPA, CYP21A2, SLC29A1, DNAH8, ALS2, KLRB1, LRRC8D, KCNH2, VIM, ELP1, RRM2B, ADCK2, MSL2, ADAP2, AFF3, MAN2B1, CYP3A7, ABCG2, DGKA, COG5, RP9,
IL2RG, HJURP, ABCC3, RUBCN, NQO1, LTO1, BRCA1, TYK2, TCF12, FGD4, SETBP1, PTPN3, ZFYVE27, SPINK2, GSTO1, IDS, NOTCH3, GLDC, PRKCQ, ADI1, FADD, ATP4B, MNT, CPLX2, DIABLO,
GGT1, MTR, DPP9, KLRC1, SBDS, NAAA, HSP90AA1, THAP11, LMAN1, NUSAP1, BCL3, XRCC1, RRM1, DDX21, PTPRG, NDUFS7, PLCG2, ARHGAP24, PSMB4, RHD, ABAT, DKK3, IGHV4-39, TET1, PI3,
CD72, BLTP1, ASL, TKT, NPS, NME6, PMP22, CXCR3, PRPF8, PTH, AFM, RGS1, NUP155, KMT5B, SMC4, FOXP1, CABP4, TBCD, HDAC9, GZMK, F2, TMEM106B, PLCG1, TAT, NFKBIA,
GRB2, ACOT1, CD247, CD59, IGHV3-30, NFAT5, PTPRD, REL, PTPN12, PTPA, TXN, CADM1, SPN, CD81, CASP6, CD3G, LCP2, DTYMK, CD28, CASP10, CASP2, STAT1, ATIC, SATB1, PPIA,
DNMT1, CFLAR, AIFM1, ITK, POU2F2, MAPK8, APOBEC3G, SMPD2, BCL11B, KNTC1, TNFRSF10B, CD82, TOP2B, LAT, AKAP8, CASP7, CRK, TNFRSF10A, UHRF1, FCER2, ETS1, EIF3M, NFKBIB, LMNB1, WAS,
CD53, JUND, CD47, STYK1, C1GALT1C1, CCNT1, HSP90AB1, TUBA1A, TMPO, CNTN5, STAT3, NUCLEOLIN, HDAC1, METTL9, TMEM11, DPP4, BACH2, PAK2, PDE6D, BCAR1, INPP5D, STAT5A, CALR, CCR9, XRCC6,
CREB1, C1R, HSPA8, UGCG, BST2, ZNF43, IGF1R, FASTK, IGHD3-10, EEF1A1, FAF1, GZMA, RASGRP1, GHR, CAST, ATR, TMEM123, PRIM1, DHODH, MOGS, IFNGR2, NCCRP1, BID, CD63, MSRB2,
EZR, RIPK1, MAPK3, CD1B, BIRC2, AMBP, SERPINH1, ULBP2, ABCC1, MCRIP2, BATF, TSPO, CDC25C, IKBKB, CYTH1, FKBP1A, CDK9, SLC29A2, DAXX, EGR1, TRIM5, GNG8, SRSF7, HLA-DQA1, SPIB,
NBPF10, SLC35G1, RO60, SDC1, FOLR1, PPP1CA, BPIFC, TRAF4, CCL25, FOLR2, CHEK1, STIM1, MSN, CD55, GAPDH, C6orf120, HLA-F, HCG4P11, IRF2, IGHV4-34, KHDRBS1, GZMH, CACNA2D4, SF3A3, NUMA1,
CTSS, CNOT9, VPS50, MX2, RNASEL, CNTN2, LYNX1, PLEK, SIT1, CD226, PNMA6A, ARHGDIA, PRDX5, SLC28A2, TAPT1, FBXO6, CIITA, P4HB, TRIM39, AVEN, ABCA2, ECHDC3, IL4R, CXCR1, HTRA2,
SRGN, GADD45GIP1, DHX32, NFATC2, PTPN1, H4C3, H4C2, H4C1, H4C6, H4C5, H4C4, H4C12, H4C11, H4C9, H4C8, H4C15, H4C14, LGALS4, SKAP1, H4C13, H4C16, PRR5L, ANXA1, DRG2, RGS16,
ZNF708, CCKBR, POLR2J, WDR82, HRG, SNRPA, ETS2, ATRIP, GRAP2, SRSF1, ADAM15, PPP3CA, C1orf35, SH2B3, NKX2-5, UPP1, GNLY, MSRA, PTK7, GLB1, NBPF9, NBPF15, GATA3, SLC5A6, IER2,
CAPN2, DNTTIP1, ITGA2, CCL3L1, PPP6C, ZNF18, RAC3, BRD4, SGMS1, CCR4, RAC1, APBB1IP, PPP5C, PPEF1, LGALS9, PPP3CC, EIF4E, EIF4G1, PPP2CB, RPL38, CABS1, ORAI1, CCL3, RPS6KB1, GDI2,
LY6H, PPP1CB, IL10, RPL9, HEXIM2, CHERP, ESRRA, CXCL8, IFNB1, MAPK14, ULBP3, KLRK1, PPP3CB, PAFAH2, NFYA, TNFSF8, EXOC4, STRN3, IDE, ZNF33A, THAP1, RDX, PPP1CC, GLRX, MTX3,
PPP1R10P1, SLCO3A1, POU2F1, MKRN3, NAA20, ITPR1, CTLA4, FYB1, NUDT1, CLNS1A, NUP88, HBZ, FBXO10, DIDO1, RPS11, KCNN2, EIF4G3, SPHK2, PPP2CA, MMP2, ABCC4, ARV1, PRKCA, USP16, PPP4C,
TXNIP, ASB1, CSN1S1, GAB2, HLA-DRB5, ZNF16, EIF2AK2, CFH, APBA1, PWP1, STAT6, CD244, YY1, SCYL1, SP1, PNO1, PRKD2, MMP9, PTS, PHB2, ST6GALNAC4, ZHX2, MCM6, IL16, NPB,
HLA-DPA1, KPNB1, ADCY2, ADAM28, HCFC1, H2AC14, H2AC7, H2AC12, H2AJ, LAT2, IGLV7-43, MACROH2A2, ATP2A3, VTCN1, TARS1, U2AF2, C1GALT1, HS6ST3, H2AC17, MAP2K4, H2AB1, H2AB2, H2AZ2, PPP3R1, H2AC11,
WNT16, MZF1, UBE3B, BTN3A2, H2AC8, H2AC4, MACROH2A1, POLR2F, RAC2, UBA6, SRSF5, RANBP1, GHITM, PPIB, MAT2B, PALM2AKAP2, MAT2A, ADAM17, TERT, SELPLG, GRAP, RNASEH2A, TRAF3, MIA2, GCAT,
TXK, EIF4EBP1, RHBDD1, GIMAP5, POLDIP3, STAG3, CDC42, CAMK4, CCR7, PTPN6, CXCR2, POLD1, TCERG1, HAX1, ITPR3, FLNB, ST6GAL2, CANX, MAPK1, AATF, ENTPD2, ANXA6, LDB3, PRL, TMSB4X,
SLURP1, ITGB7, HSD3B2, RANGAP1, MIR22, UBD, TRAF1, BIRC7, BECN1, EIF2AK4, GLIPR1, UMPS, MINK1, NMT1, SLC22A16, PRKCB, MAPK9, ID1, MCC, NFATC1, HLA-DRB4, SNRPE, HLA-G, RELB, GPR135,
GPC1, MAP3K1, HNRNPA1, ZSCAN1, DOK1, PLD3, PLK1, DOCK2, APOB, EHMT2, PPP2R5C, PTAFR, MAPK15, SIGLEC14, SCGB1D1, USP11, RBM25, HNF4A, SIGLEC9, PPIF, CXCR5, PRAP1, GNG12, HLA-DQB3, DMWD,
PSMG1, SNRNP27, DNAJA1, MAP4K2, MTMR1, MGAM, NFIL3, MRAP, CEACAM1, B4GALT6, ARHGAP8, DAZAP2, ALG3, APOBEC3H, MOAP1, GLYCAM1, CCR1, DOCK5, CHML, SERPINB6, SNED1, ITGA6, MIR17, GPR162, KLF2,
KPNA2, CDC50A, IKBKG, CDC25A, TNFRSF13B, NELFB, TMEM53, RPL23A, MAP4K5, CES5A, DNAJB1, RAB5C, H3-5, AADAC, APOBEC3D, MTO1, MICB, MAP4K1, YWHAE, PDCL, CCL15, CES3, HLA-DQB1, FGR, ZNF195,
CD74, ZNF347, H2BC9, H2BC5, ELAVL1, DGKZ, ABCE1, CYFIP2, EGR2, TRPC3, MAP3K20, PDPK1, RORA, TSG101, PXN, RAB3IP, PIKFYVE, BTG2, HNRNPU, AK6, MUS81, CAMKV, H2BC7, H2BC4, H2BC26,
H2BC18, GIN1, MAPK11, ADAM7, EPHB6, H2BC1, CSK, ULBP1, CNTLN, MIR187, CXCL6, STMN1, ENDOG, NFKBIL1, PACSIN2, VAMP7, HLA-DQA2, AURKA, RNLS, HNRNPA2B1, ILF3, CSPG4, PKN1, KDM1A, CARS1,
STK38L, CAND2, UGT2B11, ADAR, SLC17A9, MCL1, PDE4D, PIGF, DGCR8, SYCP3, DNASE1L3, UGT2B10, PTGFR, PIGA, THRA, CCRL2, DCXR, UGT2B15, EIF3I, ARID4A, PRG2, LRP1B, CFAP70, NDUFV2, MMP28,
CILK1, UCK1, NFKBIE, NKX6-1, SLC2A14, UCKL1, SLC25A30, PSMB9, PIF1, PPP1R13L, TOMM40, GADD45B, FUT8, SGO2, TRADD, PSMB8, HOXB8, HINFP, CDIPT, ZBTB16, ZNF521, ABCC5, ABCB4, CTU2, SLC1A7,
RECQL4, DUSP1, IMPA2, RASA1, ADORA3, UCK2, TXNRD3, XRCC4, NEIL2, AHR, TBL3, CFL1, SLC4A3, CTSA, AKAP1, DR1, IGBP1, ZNF713, MCM4, HOXB5, ITGB8, CLEC16A, SPATC1L, LYRM9, SLC35A5,
FRMD4B, ITGB6, MRPL3, GTF2F1, STAT5B, PDE4A, SIRT2, STAT2, ENGASE, RCAN1, CCAR1, VDAC1, CXCL13, HIRA, PRKAR2B, DCLRE1C, YWHAZ, VRK1, GNB1, TENT4A, CCL19, GH2, PTPRA, IRF1, SDHC,
TNS1, DYNC1H1, HNRNPDL, ICAM4, PPP1R14A, VPREB1, SLAMF1, ZFP36, CD1E, TSKU, HECA, SLC28A1, RNMT, CEBPG, GFPT1, NLRP7, UGT2B7, RHCE, GSK3B, SARS1, IGH, HNRNPC, ID4, GRIN3B, TLE3,
MAG, FBXO17, MBD2, PTK2B, RPL35A, NUTF2, CCR2, EHMT1, RGS7BP, ANP32A, SLC14A2, NLE1, CD46, MMUT, FDFT1, KAT5, EGFR, EED, TACR2, IL1RN, MAP3K4, PRKCD, DMBT1, AMFR, FBXL2,
CCT2, TSPAN7, CFI, CCL21, B3GALNT1, MAPRE1, POU2AF1, IRAG2, RRAD, AOX1, SDHD, CD151, SDHB, PHB1, RAD21, TNFAIP8, PIM2, XPA, SELENBP1, MADD, CST7, EHD1, PADI4, ICAM5, PEX10,
REV3L, DGAT2L6, DEK, UCHL3, PLAGL1, MED10, BST1, BBC3, NSL1, CYP51A1, DDN, HAS1, PDS5B, SGO1, PNMA2, FCGR1A, MED28, B3GAT2, DYNLT1, PTPRF, MMP11, NIPBL, RRAS, RAD50, TMEM245,
GRM8, BCL6B, OCA2, MVP, ATAD2, ADAM22, ASXL1, SRD5A1, SOX2, TSC22D3, KMO, YRDC, NANOG, C4A, UBC, NUCKS1, GH1, ISG20, PGK1, SDF4, HNRNPK, PRDX6, AMPD3, MARCKSL1, CLTA,
KDM1B, NCS1, RPP21, MRE11, MCOLN1, BORA, TLR1, SHROOM2, SRSF4, IGHV3-9, CCNF, MRPL12, TMC6, ORMDL3, ZMPSTE24, STARD3, CAVIN1, PDE7A, NFYB, CACNA2D3, CSF3R, PTGDR, CSF2RA, TLR5, MDC1,
PDE4C, URI1, PRB3, RBSN, APOBEC3B, TRPC1, HS6ST2, RYR1, PTGES3, UBB, EEF1A2, MIR222, GABRB3, LOX, SLC12A3, NR1I3, BCL2A1, OGG1, GRIK4, DNAAF9, LSP1, HSP90B1, NME1, MMP25, AICDA,
NEIL3, RPS27A, HADHB, GUCA1B, UPF3B, IMPA1, MAPKAPK2, RACK1, LGALS3, PROCR, HMGB2, SESN1, MATR3, HMGA1, CCL13, EPS15, NECTIN2, MIR181C, BNIP1, PTPRCAP, SMAD7, FBXO41, OGA, PTPN13, DUSP7,
SSB, ARHGDIB, EZH2, ITGA1, MT4, PTPN22, E2F4, SMARCA4, SPA17, SLC9A9, SMARCA1, DFFB, EGR3, NFU1, KCNK2, MGAT4C, SDC4, MPZL1, SERPINA4, AHRR, SIRAL2, FCN3, FAU, SLC29A3, AKAP11,
EXOC6, HINT1, OR10K2, SEBOX, RABL2A, RABL2B, DAP3, TIAL1, CISH, FDX1, SEMA4D, CUX1, RCC1, TASL, FTL, ESYT1, GSDME, PTK2, JAG1, PARVA, SET, SKP2, OPRPN, FKBP2, TNFRSF25,
HEBP2, KIR3DL1, TYRO3, MARK3, SFTPA2, PDCD11, PEF1, PRMT1, MAPT, SRP72, CSNK2A1, FES, NFKB2, PAK1, VPS37D, PDE1B, CCL7, CHAT, PMEL, HYLS1, FUT2, ABCA3, NT5C1A, CIP2A, CHD6,
NONO, BLACE, PRLR, MMP16, TARS2, ABCB7, GSDMB, METTL6, UBIAD1, HLTF, CDK10, NUP153, TLR3, CNMD, RERE, SYVN1, DCAF1, GNE, FEN1, CYP20A1, CPSF4, RAB2A, SOCS2, XIRP1, PI4K2B,
ALOX5, MAP2, SOS1, HIF1AN, CYFIP1, ROCK2, MIR100, MSLN, SCX, WNT3, RDH5, ERCC2, RAB8A, SRRM1, BOC, PTGER4, DACH2, PPCDC, PRKACB, NT5C3A, DNM2, IFNA21, SLC25A36, TC2N, UTF1,
NCOA1, SLC28A3, CXCL11, TNFRSF12A, MT-ATP8, PLA2G4A, TAOK1, HSPH1, CDR2, YJU2B, RBM5, RAB11B, TINF2, IFNA17, SCN3A, FUCA1, IL12B, RPL34, S100A4, NDUFA5, ALDH4A1, GUK1, RAN, APEX1, PDE8A,
EMD, MED12L, TWIST2, HIVEP1, ZBTB25, DHPS, MIR19A, TAX1BP1, ADAM10, TBX1, FOXG1, IPO8, SDC2, ERP29, TERF1, DEPDC1B, MTX1, MRPL23, SNX7, AVP, TRIM62, PGLS, RFC2, DPT, USPL1,
TNFRSF13C, SRXN1, GRIA4, RBMXL1, SUMO1, SLC67A1, PIP4P1, SFTPA1, HOXB7, MACROD1, USF1, CCR6, BCL2L2, CERS5, SFN, WNT10A, PFKFB1, F8A1, F8A2, DDX6, EEF2, SOCS3, WDR45, MPIG6B, SHKBP1,
COLQ, GSTM4, PPM1D, NDST1, FUT1, RAD51C, COIL, HSPA6, GNA15, IGFBP4, IL32, CCT8, KIR3DL3, MAN2C1, IRF6, GNA11, MARS1, CD1C, SPTB, CMPK1, PRKCH, DLK1, TP53I11, CEBPD, GNS,
MGAT4B, TRIM45, PDPR, RPL10, TDP1, KCNH6, KIF5B, FCHSD2, MYBL2, PARG, ASGR2, AUTS2, SCN8A, FGF6, SLC25A46, SFTPB, ST3GAL2, PDZK1IP1, POLM, RBMX, ITGAD, IPO5, TAGLN2, PICK1, BUB1,
CD96, ASGR1, MIR146A, NFX1, RNH1, C8B, UEVLD, GABRQ, MIR210, H1-3, IGHG2, PDLIM5, LILRB1, ZBTB21, B4GALT5, VPS11, PRPF39, SPRY2, IFNAR2, TNFSF11, DCP1B, MSX2, PSORS1C1, TLR2, FCRL4,
TNFRSF21, AK3, GHRH, ARGLU1, RSRP1, RAD52, MGAT4A, XBP1, CLDN4, CLEC3A, ISG15, BMX, CCNG1, UBA1, NCR1, DAAM1, UPF3A, CHEK2, TNFRSF11A, TANK, SLCO1A2, IGFBP6, SFMBT1, MX1, CDC37,
POLB, PARP9, FUT9, DIP2B, EPHB4, CCL20, RHOA, MCM8, RNF111, DEDD, RAI1, ZFYVE9, EIF5A, GPR55, LTB4R, IFNA4, MARCKS, RPS8, FZD1, CKAP2, RPS17, BCKDHB, CLEC2B, PPP1R26, XG,
MTSS1, HOXB6, USH2A, ANKRD2, CLEC10A, C3AR1, ZPBP2, IDI1, KCNK18, SLC11A1, SNAI2, TNFSF9, PRR20C, PRR20E, SRI, DNA2, BCORL1, AGK, STX1A, ETV4, CBFA2T3, ITFG1, TYROBP, ENTPD6, KCNN4,
TEP1, MAP4, PDCD5, ITGB1, FUT3, MYO1G, MADCAM1, PIAS2, ITGAX, P4HA3, DDX3Y, SH3GL1, COLEC10, SLC1A5, RPL36AL, CMC4, RPS24, BTC, FUT5, IGF2BP1, PLIN2, KCNS3, APOC3, UTY, NIPA2,
MEIS2, ACKR1, CCNE2, CACNA1B, SPI1, AHCYL2, ENDOD1, GLO1, FBLIM1, KIR3DL2, UBE2N, UGT1A6, HSPA5, CRTAP, GRM1, CDKN2C, ADAM8, FERMT1, IL18RAP, RNASE3, TRPC6, DLL1, CD200, RCN2, FAM167A,
CUL5, FERMT3, PSMB10, RTKN, SNHG12, OSBPL5, CUL1, MUTYH, MMP10, CCL5, CALCA, UBL7, AZU1, MIRLET7C, CRAT, PRR20A, PLAUR, TOX, HMSD, HIVEP2, NOP58, CHPF, ARL4A, IL1R1, KCP,
GRK3, TNNT3, SLC17A8, GINS1, ADGRG6, ADRB1, TUBB6, NPEPPS, CSTB, FURIN, DDX60, PUM3, NPAT, POU4F3, COMT, DPH2, NCOA3, IFIH1, ST8SIA2, UGT1A3, CENPC, IL11, FRAT1, NOP56, ITGB4,
TICAM2, NAA50, GRM3, PSMD1, PRAME, A4GALT, EFNB1, TDG, AP1M2, STN1, LSM7, RAB9A, TXNRD1, GPR155, CUL4A, GSTM2, CHRM2, MCTP2, EFNB2, CD70, MAP1LC3B, RRAGD, PKLR, EGLN2, WRNIP1,
SLC30A5, TFPI, OSGEP, PLK2, CASP5, POMT2, CD177, E2F1, PDCD4, RFX1, MGAT5, WNT3A, SMAD6, APPL1, GABRA5, RAPGEF1, SFRP1, AP2M1, TSSK3, SLC22A5, CYP1B1, ACAA1, MAML2, ITGB3, AKT3,
ZNF415, MAGIX, COPS5, LAMP1, GPR152, XKR4, TIGAR, MAX, LDLR, NFE2L2, CLCN3, LALBA, SLC45A2, DDX20, LAMP2, STX16, CHD4, TAPBP, KLK7, IFI35, UGT1A7, BTD, ART4, SLPI, NAV3,
ZAP70, TBP, MYCL, DPYD, STXBP1, CTSB, MGMT, UGT1A10, H1-5, UGT1A8, AHCYL1, SPG7, UGT1A5, HMGA2, DISC1, UGT1A4, PLCB2, ATF1, DDX39A, PACSIN3, SMC1A, GRIA1, CDK18, RPL11, PRTN3,
TNFRSF11B, MAPKAPK3, GLRX3, APLNR, FUT6, GPR132, BUD23, MIR145, LEMD1, PDCL2, CCT6A, SEPSECS, F3, PCSK7, RUNX3, SKAP2, SLC41A2, TRAF2, PLEKHB1, STAC, SHB, MAPK7, SKP1, UCN, ANK3,
CD83, GCA, RPA2, DRAP1, GRK2, NXF5, RAB3A, PI4KB, AASDHPPT, ARPP21, FBXO11, PCSK6, SPART, PKM, UGT1A9, YES1, EXO1, MBD5, APOH, AGL, IL21R, ATG7, TNFAIP2, EGLN3, IFT54,
ASMT, MOB2, CLIC1, PDE3B, SLC38A4, FOLH1, YY1AP1, TRPV5, BNIP3, ULK3, SNRNP40, TPX2, WEE1, GYPA, BIK, TIMP1, CASD1, TRAF6, FADS2, GPR37L1, TNFRSF14, HOMER3, C19orf48P, CAB39L, FNDC3A,
PIWIL1, ABCB6, APC, RBMS1, DICER1, KIR2DL2, IL18, PRPF40B, MCM5, IFNG, GLS, LGSN, C1QTNF5, AMPD2, CHI3L1, CCNA2, RAP1B, LY6E, TRPV6, SLC27A1, RAB27A, TSPAN1, GNB3, PTGS2, EIF4B,
NFKB1, FOSB, ST3GAL4, CCL4L2, HADHA, PPIE, PSEN2, GLUL, SWAP70, IRF9, PRKCE, CMIP, CRBN, DDX4, POLI, SLC30A4, PDCD6IP, PSME3, PDP1, SCO2, HSPD1, AKR1C3, PHF21A, ANPEP, SERPING1,
CCL4L1, EEF1A1P6, BTF3, LGALS7, SELP, PRKCSH, BATF2, GRIN2B, CNR1, PLAU, RBM8A, ERBB2, RALBP1, WWOX, EPX, GNRH2, JUNB, CDKL5, IL6ST, KCNH7, PPFIA1, PFN2, TNPO3, FCN1, F2R,
TPH1, CFP, HSD17B1, CHST1, IL24, BCAS3, SMPX, ESPL1, SLC9A2, SIRT1, FAXDC2, VAV3, TGM2, TSPAN8, PRKD1, CENPB, SUCLG2, SP100, ERV3-1, OR1E1, RRM2, HSF1, TIMM8A, INA, PDGFA,
VIPR1, DAPP1, LY75, TFDP1, API5, CXCL5, SLC22A1, PMS1, RUVBL2, TGFA, NLGN3, GLMN, UBASH3A, IRF5, CLEC12A, CHRNA10, SERPINA5, SLC5A5, TAF11, PLK3, PDXK, TSPYL5, APCS, ACRV1, MOG,
TPR, LBR, INSL6, TRIM24, EPHA3, MEST, ANK1, ATG12, ABHD12, TAF15, ESD, APH1A, SMPD3, DDX1, GPX2, SORBS1, PAEP

Gene list: lymphoblast
Often referred to as a blast cell. Unlike other usages of the suffix -blast a lymphoblast is a further differentiation of a lymphocyte, T- or B-, occasioned by an antigenic stimulus. The lymphoblast usually develops by enlargement of a lymphocyte, active re-entry to the S phase of the cell cycle, mitogenesis and production of much m-RNA and ribosomes. (BRENDA Tissue and Enzyme Source Ontology, BTO_0000772)
